# enlarged spleen (part 1 of 2)

Organism: Mus musculus
Source: Mouse Genome Informatics, Mammalian Phenotype annotations of single-gene genotypes

increased spleen size

Genes whose perturbation gives this phenotype (688):
- 1700025G04Rik: 1700025G04Rik<em1(IMPC)Mbp>/1700025G04Rik<em1(IMPC)Mbp>
- 1700034E13Rik (RIKEN cDNA 1700034E13 gene): 1700034E13Rik<em1(IMPC)Mbp>/1700034E13Rik<em1(IMPC)Mbp>
- Abca1: Abca1<tm1Jdm>/Abca1<tm1Jdm> PMID:10655069
- Abca5: Abca5<em1(IMPC)Ccpcz>/Abca5<em1(IMPC)Ccpcz>
- Abcb4: Abcb4<tm1Bor>/Abcb4<tm1Bor> PMID:25478810
- Abcg8: Abcg8<tm1b(KOMP)Wtsi>/Abcg8<tm1b(KOMP)Wtsi>
- Abhd17c: Abhd17c<em1(IMPC)Mbp>/Abhd17c<em1(IMPC)Mbp>
- Abraxas2: Abraxas2<tm1.2Bwng>/Abraxas2<+> PMID:28860160; Abraxas2<tm1.2Bwng>/Abraxas2<tm1.2Bwng> PMID:28860160
- Abtb1: Abtb1<em1(IMPC)Ccpcz>/Abtb1<em1(IMPC)Ccpcz>
- Ace2: Ace2<em1(IMPC)Ccpcz>/Y; Ace2<em1(IMPC)Ccpcz>/Ace2<em1(IMPC)Ccpcz>
- Acoxl: Acoxl<em1(IMPC)Mbp>/Acoxl<em1(IMPC)Mbp>
- Adamts1: Adamts1<em1(IMPC)Mbp>/Adamts1<+>
- Add2: Add2<tm1Llp>/Add2<tm1Llp> PMID:10485892
- Adgrf1: Adgrf1<em1(IMPC)Ccpcz>/Adgrf1<em1(IMPC)Ccpcz>
- Adrb2 (adrenergic receptor, beta 2): Adrb2<em1(IMPC)Mbp>/Adrb2<em1(IMPC)Mbp>
- Afdn: Afdn<em1(IMPC)Mbp>/Afdn<+>
- Agpat2: Agpat2<em1(IMPC)Ccpcz>/Agpat2<+>
- Agpat5: Agpat5<em1(IMPC)Ccpcz>/Agpat5<em1(IMPC)Ccpcz>
- Agtr1a: Agtr1a<em1(IMPC)Rbrc>/Agtr1a<em1(IMPC)Rbrc>
- Ahr: Ahr<tm1Gonz>/Ahr<tm1Gonz> PMID:9396142; Ahr<tm1Bra>/Ahr<tm1Bra> PMID:8692887; Ahr<tm4.1Bra>/Ahr<tm4.1Bra> PMID:18660548
- Ahsp: Ahsp<tm1.1Mjwe>/Ahsp<tm1.1Mjwe> PMID:15545996; Ahsp<tm1Mjwe>/Ahsp<tm1Mjwe> PMID:15545996
- Aif1l: Aif1l<tm1b(EUCOMM)Wtsi>/Aif1l<tm1b(EUCOMM)Wtsi>
- Aim2: Aim2<em1(IMPC)Ccpcz>/Aim2<em1(IMPC)Ccpcz>
- Aimp1: Aimp1<em1(IMPC)Tcp>/Aimp1<em1(IMPC)Tcp>
- Aire: Aire<tm1Pltn>/Aire<tm1Pltn> PMID:16709926
- Alo1: Alo1/Alo1<+> PMID:15854131; Alo1/Alo1 PMID:15854131
- Alo2: Alo2/Alo2 PMID:15854131; Alo2/Alo2<+> PMID:15854131
- Alox5: Alox5<em1(IMPC)Ccpcz>/Alox5<em1(IMPC)Ccpcz>
- Ank1: Ank1<nb>/Ank1<nb>; Ank1<Rbc2>/Ank1<Rbc2> PMID:19179303; Ank1<nb>/Ank1<nb> PMID:6763106; 6 more
- Anxa1: Anxa1<em1(IMPC)Ccpcz>/Anxa1<em1(IMPC)Ccpcz>
- Ap4e1: Ap4e1<tm1b(KOMP)Wtsi>/Ap4e1<tm1b(KOMP)Wtsi>
- Apbb1ip: Apbb1ip<em1(IMPC)Ccpcz>/Apbb1ip<em1(IMPC)Ccpcz>
- Apobec1: Apobec1<em1(IMPC)Ccpcz>/Apobec1<em1(IMPC)Ccpcz>
- Arf4: Arf4<tm1b(KOMP)Wtsi>/Arf4<+>
- Arhgef1: Arhgef1<tm1Djle>/Arhgef1<tm1Djle> PMID:16263795
- Arid4a (AT-rich interaction domain 4A): Arid4a<tm1Alb>/Arid4a<tm1Alb> PMID:18728284
- Armh4: Armh4<em1(IMPC)H>/Armh4<em1(IMPC)H>
- Asah1: Asah1<tm1Medin>/Asah1<tm1Medin> PMID:23681708; Asah1<tm1.2Geno>/Asah1<tm1.2Geno> PMID:29908121
- Asb1: Asb1<em1(IMPC)Ccpcz>/Asb1<em1(IMPC)Ccpcz>
- Asb7: Asb7<em1(IMPC)Ccpcz>/Asb7<em1(IMPC)Ccpcz>
- Ascc2: Ascc2<tm1a(EUCOMM)Wtsi>/Ascc2<+>
- Asic3: Asic3<em1(IMPC)Mbp>/Asic3<em1(IMPC)Mbp>
- Asxl1: Asxl1<tm1.1Mjxu>/Asxl1<+> PMID:24255920
- Atm: Atm<tm1Mfl>/Atm<tm1Mfl> PMID:11389091
- Atp4a (ATPase, H+/K+ exchanging, gastric, alpha polypeptide): Atp4a<m1Btlr>/Atp4a<m1Btlr> PMID:21976678
- Atp5mg: Atp5mg<tm1b(EUCOMM)Hmgu>/Atp5mg<+>
- Atp8b1: Atp8b1<em1(IMPC)Tcp>/Atp8b1<em1(IMPC)Tcp>
- Azgp1: Azgp1<tm1.1Sbah>/Azgp1<tm1.1Sbah> PMID:17234189
- B3gnt5: B3gnt5<tm1Big>/B3gnt5<tm1Big> PMID:21087515; B3gnt5<tm2.1Big>/B3gnt5<tm2.1Big> PMID:21087515
- B3gnt7: B3gnt7<tm1e.1(KOMP)Wtsi>/B3gnt7<tm1e.1(KOMP)Wtsi>
- B4galt1: B4galt1<tm1Yiw>/B4galt1<tm1Yiw> PMID:12714507
- Bax: Bax<tm1Sjk>/Bax<tm1Sjk> PMID:7569956
- Bbs12: Bbs12<em1(IMPC)Ccpcz>/Bbs12<+>
- Bcl2: Bcl2<tm2.1Lbox>/Bcl2<+> PMID:21606958; Bcl2<tm2.1Lbox>/Bcl2<tm2.1Lbox> PMID:21606958
- Bcl2l11 (BCL2 like 11): Bcl2l11<tm1.1Ast>/Bcl2l11<tm1.1Ast> PMID:10576740
- Bcl2l12: Bcl2l12<tm1.1(KOMP)Vlcg>/Bcl2l12<tm1.1(KOMP)Vlcg>
- Bco2: Bco2<tm1Dnp>/Bco2<tm1Dnp> PMID:20962153
- Bicdl1 (BICD family like cargo adaptor 1): Bicdl1<tm2b(EUCOMM)Wtsi>/Bicdl1<tm2b(EUCOMM)Wtsi>
- Bicdl2: Bicdl2<em1(IMPC)Mbp>/Bicdl2<em1(IMPC)Mbp>
- Bin3: Bin3<tm1Gcp>/Bin3<tm1Gcp> PMID:18339847
- Blnk: Blnk<tm1Pjln>/Blnk<tm1Pjln> PMID:12436112
- Bmf: Bmf<tm1.1Ast>/Bmf<tm1.1Ast> PMID:18299399; Bmf<tm1Rjd>/Bmf<tm1Rjd> PMID:19841067
- Bnip3l: Bnip3l<tm1Ney>/Bnip3l<tm1Ney> PMID:18048346; Bnip3l<tm1.1Gwd>/Bnip3l<tm1.1Gwd> PMID:17420462
- Bpgm: Bpgm<m1Pgrs>/Bpgm<m1Pgrs> PMID:32966787
- Bscl2: Bscl2<tm1.2Gliu>/Bscl2<tm1.2Gliu> PMID:21551454; Bscl2<tm1.1Lchan>/Bscl2<tm1.1Lchan> PMID:22269949
- Bst2: Bst2<tm1.1Bsz>/Bst2<tm1.1Bsz> PMID:22025715
- Btbd16: Btbd16<tm2b(EUCOMM)Hmgu>/Btbd16<tm2b(EUCOMM)Hmgu>
- Btbd18: Btbd18<em1(IMPC)Ccpcz>/Btbd18<em1(IMPC)Ccpcz>
- Btbd7: Btbd7<em1(IMPC)Ccpcz>/Btbd7<em1(IMPC)Ccpcz>
- Btg1: Btg1<em1(IMPC)Mbp>/Btg1<em1(IMPC)Mbp>
- Btnl4 (butyrophilin-like 4): Btnl4<em1(IMPC)Tcp>/Btnl4<em1(IMPC)Tcp>
- Bub1b: Bub1b<Gt(neo-btk)1Dai>/Bub1b<+> PMID:14576056; Bub1b<tm1.1Hsl>/Bub1b<+> PMID:23878276
- C1qtnf1: C1qtnf1<em1(IMPC)Mbp>/C1qtnf1<em1(IMPC)Mbp>
- C9orf72: C9orf72<em5Lutzy>/C9orf72<em5Lutzy>; C9orf72<tm1Lagi>/C9orf72<tm1Lagi> PMID:27112497; C9orf72<tm1Eggn>/C9orf72<tm1Eggn> PMID:27412785; 3 more
- Ca6: Car6<em1(IMPC)Ccpcz>/Car6<em1(IMPC)Ccpcz>
- Cacna2d2: Cacna2d2<em1(IMPC)Mbp>/Cacna2d2<+>
- Cactin: Cactin<em1(IMPC)Ccpcz>/Cactin<+>
- Calb1: Calb1<em1(IMPC)Ccpcz>/Calb1<em1(IMPC)Ccpcz>
- Camk1d: Camk1d<em1(IMPC)Mbp>/Camk1d<em1(IMPC)Mbp>
- Cand1: Cand1<em1(IMPC)Mbp>/Cand1<+>
- Canx: Canx<em1(IMPC)Ccpcz>/Canx<+>
- Card11: Card11<em2Welu>/Card11<em2Welu> PMID:31784498
- Casp8: Casp8<em1Hbz>/Casp8<em1Hbz> PMID:35064213
- Cbfa2t3: Cbfa2t3<tm1.1Swh>/Cbfa2t3<tm1.1Swh> PMID:18710942
- Cbl (Cbl proto-oncogene): Cbl<tm1Wlan>/Cbl<tm1Wlan> PMID:12591907; Cbl<tm1Ddlb>/Cbl<tm1Ddlb> PMID:9671496; Cbl<tm1Ddlb>/Cbl<tm1Ddlb> PMID:12591907; 4 more
- Ccdc110: Ccdc110<em1(IMPC)Ccpcz>/Ccdc110<em1(IMPC)Ccpcz>
- Ccdc154: Ccdc154<ntl>/Ccdc154<ntl> PMID:20121924
- Ccdc198: Ccdc198<em1(IMPC)Ccpcz>/Ccdc198<em1(IMPC)Ccpcz>
- Ccl25: Ccl25<em1(IMPC)H>/Ccl25<em1(IMPC)H>
- Ccl28 (C-C motif chemokine ligand 28): Ccl28<em1(IMPC)Ccpcz>/Ccl28<em1(IMPC)Ccpcz>
- Ccn3: Ccn3<em1(IMPC)Mbp>/Ccn3<em1(IMPC)Mbp>
- Ccne1: Ccne1<tm1Clur>/Ccne1<tm1Clur> PMID:18559482
- Ccr2: Ccr2<tm1Brv>/Ccr2<tm1Brv> PMID:9362535
- Ccr3: Ccr3<em1(IMPC)Ccpcz>/Ccr3<em1(IMPC)Ccpcz>
- Ccr7: Ccr7<tm1Rfor>/Ccr7<tm1Rfor> PMID:10520991
- Cd209c: Cd209c<em1(IMPC)Ccpcz>/Cd209c<em1(IMPC)Ccpcz>
- Cd247: Cd247<tm1Mhu>/Cd247<tm1Mhu> PMID:8223495
- Cd36: Cd36<em1(IMPC)Mbp>/Cd36<em1(IMPC)Mbp>
- Cd38: Cd38<em1(IMPC)Ccpcz>/Cd38<em1(IMPC)Ccpcz>
- Cd47: Cd47<tm1Fpl>/Cd47<tm1Fpl> PMID:11986200
- Cd5: Cd5<tm1.1(KOMP)Mbp>/Cd5<tm1.1(KOMP)Mbp>
- Cdca7l: Cdca7l<em1(IMPC)Mbp>/Cdca7l<em1(IMPC)Mbp>
- Cdk12: Cdk12<em1(IMPC)Tcp>/Cdk12<+>
- Cdkn1a: Cdkn1a<tm1Tyj>/Cdkn1a<tm1Tyj> PMID:10655105; Cdkn1a<tm1.1(KOMP)Vlcg>/Cdkn1a<tm1.1(KOMP)Vlcg>
- Cdkn1b: Cdkn1b<tm1Kin>/Cdkn1b<tm1Kin> PMID:8646779; Cdkn1b<tm1Mlf>/Cdkn1b<tm1Mlf> PMID:8646781; Cdkn1b<tm1Mlf>/Cdkn1b<tm1Mlf> PMID:16537495; 1 more
- Cdkn2c: Cdkn2c<tm1Bbd>/Cdkn2c<tm1Bbd> PMID:10880462; Cdkn2c<tm1Yxi>/Cdkn2c<tm1Yxi> PMID:9744866
- Cebpa: Cebpa<tm8.1Nerl>/Cebpa<tm8.1Nerl> PMID:18394553; Cebpa<tm2Btp>/Cebpa<tm2Btp> PMID:22715416
- Cebpb: Cebpb<tm1Vpo>/Cebpb<tm1Vpo> PMID:7744000
- Cer1: Cer1<em1(IMPC)Ccpcz>/Cer1<em1(IMPC)Ccpcz>
- Ces1c: Ces1c<em1(IMPC)Ccpcz>/Ces1c<em1(IMPC)Ccpcz>
- Cfap161 (cilia and flagella associated protein 161): Cfap161<em1(IMPC)Ccpcz>/Cfap161<em1(IMPC)Ccpcz>
- Champ1: Champ1<em1(IMPC)Mbp>/Champ1<+>
- Chd2: Chd2<Gt(RRBO46)Byg>/Chd2<+> PMID:16810678
- Chd5: Chd5<em1(IMPC)Mbp>/Chd5<em1(IMPC)Mbp>
- Chic2: Chic2<tm1b(EUCOMM)Wtsi>/Chic2<+>
- Chmp2b: Chmp2b<em1(IMPC)Mbp>/Chmp2b<+>
- Chordc1: Chordc1<tm1Mbra>/Chordc1<+> PMID:25678499
- Chst2: Chst2<em1(IMPC)Mbp>/Chst2<em1(IMPC)Mbp>
- Chsy1 (chondroitin sulfate synthase 1): Chsy1<em1(IMPC)Mbp>/Chsy1<em1(IMPC)Mbp>
- Ciao2b: Ciao2b<em1(IMPC)Ccpcz>/Ciao2b<+>
- Cimap1b: Cimap1b<em1(IMPC)Ccpcz>/Cimap1b<em1(IMPC)Ccpcz>
- Clasp1: Clasp1<em1(IMPC)Mbp>/Clasp1<+>
- Clcnkb: Clcnkb<em1(IMPC)Mbp>/Clcnkb<em1(IMPC)Mbp>
- Cln8: Cln8<em1(IMPC)Mbp>/Cln8<em1(IMPC)Mbp>
- Clnk: Clnk<em1(IMPC)Ccpcz>/Clnk<em1(IMPC)Ccpcz>
- Cnga3: Cnga3<tm1.1(KOMP)Vlcg>/Cnga3<+>
- Cngb3: Cngb3<em1(IMPC)Ccpcz>/Cngb3<em1(IMPC)Ccpcz>
- Cobll1 (Cobl-like 1): Cobll1<em1(IMPC)Ccpcz>/Cobll1<em1(IMPC)Ccpcz>
- Cog5: Cog5<em1(IMPC)Ccpcz>/Cog5<+>
- Col1a2: Col1a2<tm1b(EUCOMM)Wtsi>/Col1a2<tm1b(EUCOMM)Wtsi>
- Col27a1: Col27a1<em1(IMPC)Mbp>/Col27a1<+>
- Col9a3: Col9a3<em1(IMPC)Tcp>/Col9a3<em1(IMPC)Tcp>
- Coro1a: Coro1a<Lmb3-MRL/MpScr>/Coro1a<Lmb3-MRL/MpScr> PMID:9449705
- Cpox: Cpox<Rbc16>/Cpox<+> PMID:28600349
- Creb3l2: Creb3l2<em1(IMPC)Ccpcz>/Creb3l2<+>
- Crebbp: Crebbp<tm1Dli>/Crebbp<+> PMID:10673499
- Crlf2: Crlf2<em1(IMPC)Mbp>/Crlf2<em1(IMPC)Mbp>
- Crocc2: Crocc2<em1(IMPC)Ccpcz>/Crocc2<em1(IMPC)Ccpcz>
- Csnk2a2: Csnk2a2<em1(IMPC)Mbp>/Csnk2a2<em1(IMPC)Mbp>
- Cst6 (cystatin E/M): Cst6<em1(IMPC)Ccpcz>/Cst6<+>
- Ctla4: Ctla4<tm1Shr>/Ctla4<tm1Shr> PMID:7584144
- Ctsa: Ctsa<tm1Adz>/Ctsa<tm1Adz> PMID:7590240; Ctsa<tm2b(EUCOMM)Hmgu>/Ctsa<tm2b(EUCOMM)Hmgu>
- Ctsg: Ctsg<tm2.1(PML/RARA)Ley>/Ctsg<+> PMID:12750176; Ctsg<tm3.1(PML/RARA)Ley>/Ctsg<+> PMID:20647568; Ctsg<tm2.1(PML/RARA)Ley>/Ctsg<+> PMID:20647568
- Cul5: Cul5<tm1.1(KOMP)Vlcg>/Cul5<+>
- Cul9: Cul9<em1(IMPC)Ccpcz>/Cul9<em1(IMPC)Ccpcz>
- Cxcr2: Cxcr2<tm1Mwm>/Cxcr2<tm1Mwm> PMID:8036519
- Cyld: Cyld<tm1.1Awai>/Cyld<tm1.1Awai> PMID:17923499
- Cyp19a1: Cyp19a1<tm1Esi>/Cyp19a1<tm1Esi> PMID:15314222
- Cyp21a1: Cyp21a1<em1(IMPC)Tcp>/Cyp21a1<+>
- Cyp2f2: Cyp2f2<em1(IMPC)H>/Cyp2f2<em1(IMPC)H>
- Dach2: Dach2<em1(IMPC)Ccpcz>/Dach2<em1(IMPC)Ccpcz>
- Dcaf5: Dcaf5<em1(IMPC)Ccpcz>/Dcaf5<em1(IMPC)Ccpcz>
- Dcaf8: Dcaf8<em1(IMPC)Ccpcz>/Dcaf8<em1(IMPC)Ccpcz>
- Dcc: Dcc<Tg(H2-Kb-Jak2*V617F)1Shmd>/Dcc<+> PMID:18033315
- Dck: Dck<memi>/Dck<memi> PMID:22407915
- Def6: Def6<Gt(OST307148)Lex>/Def6<Gt(OST307148)Lex> PMID:16470246
- Dennd10 (DENN domain containing 10): Dennd10<em1(IMPC)Ccpcz>/Dennd10<em1(IMPC)Ccpcz>
- Dhcr7: Dhcr7<em1(IMPC)Mbp>/Dhcr7<+>
- Dhfr: Dhfr<orana>/Dhfr<+> PMID:26830229
- Disp3: Disp3<em1(IMPC)Mbp>/Disp3<em1(IMPC)Mbp>
- Dkc1: Dkc1<tm1Ppp>/Y PMID:12522253
- Dmd: Dmd<em1Wehi>/Y PMID:38602028
- Dnase1: Dnase1<tm1Tmo>/Dnase1<tm1Tmo> PMID:10835632; Dnase1<tm1Tmo>/Dnase1<+> PMID:10835632
- Dnase1l3 (deoxyribonuclease 1-like 3): Dnase1l3<em1(IMPC)Mbp>/Dnase1l3<em1(IMPC)Mbp>
- Dnmbp: Dnmbp<em1(IMPC)Mbp>/Dnmbp<em1(IMPC)Mbp>
- Drgx: Drgx<em1(IMPC)Mbp>/Drgx<+>
- Duox2: Duox2<em1(IMPC)Mbp>/Duox2<em1(IMPC)Mbp>
- Dusp16: Dusp16<em1(IMPC)Tcp>/Dusp16<em1(IMPC)Tcp>
- Dusp22: Dusp22<tm1Tht>/Dusp22<tm1Tht> PMID:24714587
- E2f2: E2f2<tm1Zubi>/E2f2<tm1Zubi> PMID:11754817
- Ebf2: Ebf2<em1(IMPC)Mbp>/Ebf2<+>
- Ebna1bp2: Ebna1bp2<em1(IMPC)Tcp>/Ebna1bp2<+>
- Eif2a: Eif2a<em1(IMPC)Mbp>/Eif2a<em1(IMPC)Mbp>
- Eif2d: Eif2d<em1(IMPC)Mbp>/Eif2d<em1(IMPC)Mbp>
- Enpp1: Enpp1<em1(IMPC)Ccpcz>/Enpp1<em1(IMPC)Ccpcz>
- Epb41: Epb41<tm1Cnby>/Epb41<tm1Cnby> PMID:9927493
- Ephb1: Ephb1<em1(IMPC)Mbp>/Ephb1<em1(IMPC)Mbp>
- Ephb2: Ephb2<em1(IMPC)Mbp>/Ephb2<em1(IMPC)Mbp>
- Eppin (epididymal peptidase inhibitor): Eppin<em1(IMPC)Mbp>/Eppin<em1(IMPC)Mbp>
- Erap1: Erap1<tm1Dgen>/Erap1<tm1Dgen>
- Ercc2: Ercc2<tm2(ERCC2)Jhjh>/Ercc2<tm2(ERCC2)Jhjh> PMID:11950998
- Esr2: Esr2<tm1Unc>/Esr2<tm1Unc> PMID:12740446
- Esyt2: Esyt2<tm2b(KOMP)Wtsi>/Esyt2<+>
- Exoc6: Exoc6<hbd>/Exoc6<hbd> PMID:3960859
- Extl3: Extl3<em1(IMPC)Mbp>/Extl3<+>
- Eya2: Eya2<em1(IMPC)Mbp>/Eya2<em1(IMPC)Mbp>
- F9: F9<tm1Dws>/Y PMID:9354664
- Fa2h: Fa2h<em1(IMPC)Mbp>/Fa2h<em1(IMPC)Mbp>
- Fads2: Fads2<tm1Mtna>/Fads2<tm1Mtna> PMID:19351970
- Fah: Fah<em1(IMPC)Mbp>/Fah<+>
- Fam120c: Fam120c<em1(IMPC)Ccpcz>/Fam120c<em1(IMPC)Ccpcz>
- Fam124a: Fam124a<em1(IMPC)Ccpcz>/Fam124a<em1(IMPC)Ccpcz>
- Fam161b: Fam161b<em1(IMPC)Ccpcz>/Fam161b<em1(IMPC)Ccpcz>
- Fam167a: Fam167a<em1(IMPC)Ccpcz>/Fam167a<em1(IMPC)Ccpcz>
- Fam227b: Fam227b<em1(IMPC)Ccpcz>/Fam227b<em1(IMPC)Ccpcz>
- Fam3d: Fam3d<em1Wko>/Fam3d<em1Wko> PMID:33219235
- Fam76b: Fam76b<Gt(IST14004H1)Tigm>/Fam76b<Gt(IST14004H1)Tigm> PMID:37643469
- Fam81a: Fam81a<em1(IMPC)Ccpcz>/Fam81a<em1(IMPC)Ccpcz>
- Fancd2: Fancd2<em1Tzh>/Fancd2<em1Tzh> PMID:31078270
- Fas: Fas<lpr-cg>/Fas<lpr-cg> PMID:2406366; Fas<tm1Osa>/Fas<tm1Osa> PMID:7581453; Fas<lpr>/Fas<lpr>; 7 more
- Fasl: Fasl<tm1.1Lest>/Fasl<tm1.1Lest> PMID:14764677; Fasl<gld>/Fasl<gld> PMID:6693832; Fasl<del1Hong>/Fasl<del1Hong> PMID:16935260; 5 more
- Fat3: Fat3<em1(IMPC)Ccpcz>/Fat3<em1(IMPC)Ccpcz>
- Fbrsl1: Fbrsl1<em1(IMPC)Tcp>/Fbrsl1<em1(IMPC)Tcp>
- Fbxo25: Fbxo25<em1(IMPC)Ccpcz>/Fbxo25<em1(IMPC)Ccpcz>
- Fbxo7 (F-box protein 7): Fbxo7<tm1a(EUCOMM)Wtsi>/Fbxo7<tm1a(EUCOMM)Wtsi> PMID:30840666
- Fbxw16: Fbxw16<em1(IMPC)Ccpcz>/Fbxw16<+>
- Fbxw18: Fbxw18<em1(IMPC)Ccpcz>/Fbxw18<+>
- Fbxw20: Fbxw20<em1(IMPC)Ccpcz>/Fbxw20<em1(IMPC)Ccpcz>
- Fcgr2b: Fcgr2b<tm1Ttk>/Fcgr2b<tm1Ttk> PMID:10981970
- Fcrla: Fcrla<tm1b(KOMP)Wtsi>/Fcrla<tm1b(KOMP)Wtsi>
- Fdx2: Fdx2<em1(IMPC)Rbrc>/Fdx2<em1(IMPC)Rbrc>
- Fech: Fech<m1Pas>/Fech<tm1.1(FECH*)Emi> PMID:28093505
- Fen1: Fen1<tm2Klng>/Fen1<tm2Klng> PMID:18559501; Fen1<tm3.1Bhsh>/Fen1<tm3.1Bhsh> PMID:17589521; Fen1<tm3.1Bhsh>/Fen1<+> PMID:17589521
- Fer: Fer<em1(IMPC)Tcp>/Fer<em1(IMPC)Tcp>
- Fgd5 (FYVE, RhoGEF and PH domain containing 5): Fgd5<em1(IMPC)Mbp>/Fgd5<+>
- Fgf20: Fgf20<em1(IMPC)Ccpcz>/Fgf20<em1(IMPC)Ccpcz>
- Fgl2: Fgl2<tm1Pam>/Fgl2<tm1Pam> PMID:18097026
- Fhip2b: Fhip2b<em1(IMPC)Ccpcz>/Fhip2b<em1(IMPC)Ccpcz>; Fhip2b<em1Wwan>/Fhip2b<em1Wwan> PMID:31862898
- Fkbp4: Fkbp4<em1(IMPC)Mbp>/Fkbp4<em1(IMPC)Mbp>
- Fli1: Fli1<tm1Ber>/Fli1<tm1Ber> PMID:8649378
- Flt3: Flt3<tm1Dgg>/Flt3<tm1Dgg> PMID:17936561; Flt3<tm1Dgg>/Flt3<+> PMID:17936561; Flt3<tm2.1Dosm>/Flt3<+> PMID:24255108; 1 more
- Flvcr1: Flvcr1<tm1.1Jlab>/Flvcr1<tm1.1Jlab> PMID:18258918
- Fmo3: Fmo3<em1(IMPC)Mbp>/Fmo3<em1(IMPC)Mbp>
- Fmo5: Fmo5<em1(IMPC)Mbp>/Fmo5<em1(IMPC)Mbp>
- Foxo3: Foxo3<Gt(XAO26)Byg>/Foxo3<Gt(XAO26)Byg> PMID:15308101
- Foxp3: Foxp3<tm1.1Ayr>/Y PMID:12612578; Foxp3<tm1Tch>/Y PMID:16275384; Foxp3<tm1.1Ayr>/Foxp3<tm1.1Ayr> PMID:17136045; 4 more
- Fsd2: Fsd2<em1(IMPC)Mbp>/Fsd2<em1(IMPC)Mbp>
- Fshr: Fshr<tm1Saco>/Fshr<tm1Saco> PMID:11459817
- Fzd9: Fzd9<tm1Uta>/Fzd9<tm1Uta> PMID:15572594
- Gak: Gak<em1(IMPC)Ccpcz>/Gak<+>
- Galnt13: Galnt13<em1(IMPC)Mbp>/Galnt13<em1(IMPC)Mbp>
- Galr1 (galanin receptor 1): Galr1<em1(IMPC)H>/Galr1<em1(IMPC)H>
- Gapvd1: Gapvd1<em1(IMPC)Mbp>/Gapvd1<+>
- Garin1a: Garin1a<em1(IMPC)Ccpcz>/Garin1a<em1(IMPC)Ccpcz>
- Garin2: Garin2<em1(IMPC)Ccpcz>/Garin2<em1(IMPC)Ccpcz>
- Gata1: Gata1<tm2Sho>/Gata1<tm2Sho> PMID:11342429; Gata1<tm6Sho>/Y PMID:12045237; Gata1<tm1Mym>/Gata1<+> PMID:9657742; 2 more
- Gdf6: Gdf6<em1(IMPC)Ccpcz>/Gdf6<+>
- Ggct: Ggct<em1.2Smoc>/Ggct<em1.2Smoc> PMID:34409610
- Git2: Git2<tm1Hsb>/Git2<tm1Hsb> PMID:16715100
- Gjb4: Gjb4<tm1.1(KOMP)Vlcg>/Gjb4<tm1.1(KOMP)Vlcg>
- Gls2: Gls2<em1(IMPC)Tcp>/Gls2<em1(IMPC)Tcp>
- Gm5148: Gm5148<em1(IMPC)Ccpcz>/Gm5148<+>
- Gnb4: Gnb4<em1(IMPC)H>/Gnb4<em1(IMPC)H>
- Gnl2: Gnl2<em1(IMPC)Ccpcz>/Gnl2<+>
- Gnptab: Gnptab<em1(IMPC)Mbp>/Gnptab<+>
- Golt1b: Golt1b<tm1b(EUCOMM)Wtsi>/Golt1b<tm1b(EUCOMM)Wtsi>
- Got2: Got2<em1(IMPC)Mbp>/Got2<+>
- Gp2 (glycoprotein 2 zymogen granule membrane): Gp2<em1(IMPC)Mbp>/Gp2<em1(IMPC)Mbp>
- Gpr132: Gpr132<tm1Witt>/Gpr132<tm1Witt> PMID:11371358
- Gpr83: Gpr83<em1(IMPC)Ccpcz>/Gpr83<em1(IMPC)Ccpcz>
- Gpx7: Gpx7<tm1Whle>/Gpx7<tm1Whle> PMID:23123197
- Grk6: Grk6<tm1.1Mca>/Grk6<tm1.1Mca> PMID:23443560
- Gsdma3 (gasdermin A3): Gsdma3<Ae>/Gsdma3<+> PMID:22155111
- Gstcd: Gstcd<tm1b(EUCOMM)Wtsi>/Gstcd<tm1b(EUCOMM)Wtsi>
- Gt(ROSA)26Sor: Gt(ROSA)26Sor<tm1(RNAi:Bmpr2)Dliu>/Gt(ROSA)26Sor<+> PMID:17496203; Gt(ROSA)26Sor<tm2(H1/tetO-RNAi:Kdm1a)Arte>/Gt(ROSA)26Sor<+> PMID:22699452
- Gulo: Gulo<em1(IMPC)Ccpcz>/Gulo<em1(IMPC)Ccpcz>
- H2bc4: H2bc4<em1(IMPC)Tcp>/H2bc4<em1(IMPC)Tcp>
- Havcr1: Havcr1<tm1Kuch>/Havcr1<tm1Kuch> PMID:22773818
- Hbb: Hbb<tm1Tow>/Hbb<+> PMID:7568113; Hbb<tm2Unc>/Hbb<+> PMID:9490703; Hbb<tm1.1(HBG1,HBB*)Ryan>/Hbb<+> PMID:19098001; 1 more
- Hbb-b1: Hbb-b1<tm1Shs>/Hbb-b1<tm1Shs> PMID:12127975; Hbb-b1<MommeD7>/Hbb-b1<+> PMID:19099580; Hbb-b1<Rbc13>/Hbb-b1<+> PMID:23040355
- Hcls1 (hematopoietic cell specific Lyn substrate 1): Hcls1<em1(IMPC)Ccpcz>/Hcls1<em1(IMPC)Ccpcz>
- Hddc3: Hddc3<tm1.1(KOMP)Vlcg>/Hddc3<tm1.1(KOMP)Vlcg>
- Hephl1: Hephl1<cw>/Hephl1<cw> PMID:6092692
- Hgsnat: Hgsnat<tm1a(EUCOMM)Wtsi>/Hgsnat<tm1a(EUCOMM)Wtsi> PMID:27491071
- Hhat: Hhat<em1(IMPC)Ccpcz>/Hhat<+>
- Hif1an: Hif1an<em1(IMPC)Mbp>/Hif1an<em1(IMPC)Mbp>
- Hmga1: Hmga1<tm1Afus>/Hmga1<tm1Afus> PMID:16510570; Hmga1<tm1Afus>/Hmga1<+> PMID:16510570
- Hmox1: Hmox1<tm1Poss>/Hmox1<tm1Poss> PMID:9380735; Hmox1<tm1.2Gkl>/Hmox1<tm1.2Gkl> PMID:19398754
- Hormad2: Hormad2<em1(IMPC)Ccpcz>/Hormad2<em1(IMPC)Ccpcz>
- Hprt1: Hprt1<tm1(CUX1)Anep>/Hprt1<+> PMID:17018605
- Hs3st3b1: Hs3st3b1<em2(IMPC)Mbp>/Hs3st3b1<em2(IMPC)Mbp>
- Id3: Id3<em1(IMPC)Mbp>/Id3<em1(IMPC)Mbp>
- Ifng (interferon gamma): Ifng<tm1Ts>/Ifng<tm1Ts> PMID:9531602
- Ifnk: Ifnk<tm1.1(KOMP)Vlcg>/Ifnk<tm1.1(KOMP)Vlcg> PMID:34364883
- Igh: Igh<tm1(Myc)Janz>/Igh<+> PMID:15735016; Igh<tm1(PAX5)Mbu>/Igh<tm1(PAX5)Mbu> PMID:16968900; Igh<tm1(PAX5)Mbu>/Igh<+> PMID:16968900; 2 more
- Ighm: Ighm<tm1(Bcl6)Rdf>/? PMID:15894265
- Iglon5: Iglon5<em1(IMPC)Mbp>/Iglon5<em1(IMPC)Mbp>
- Ikbkg (inhibitor of kappaB kinase gamma): Ikbkg<tm1.1Dwat>/Ikbkg<+> PMID:23871670
- Ikzf1: Ikzf1<tm1.1(Pax5)Mbu>/Ikzf1<+> PMID:16968900; Ikzf1<tm1Kge>/Ikzf1<tm1Kge> PMID:7923373
- Ikzf3 (IKAROS family zinc finger 3): Ikzf3<tm1Kge>/Ikzf3<tm1Kge> PMID:9806640
- Il17a (interleukin 17A): Il17a<em1(IMPC)Mbp>/Il17a<em1(IMPC)Mbp>
- Il17rc: Il17rc<em1(IMPC)Mbp>/Il17rc<em1(IMPC)Mbp>
- Il18bp (interleukin 18 binding protein): Il18bp<tm1.1(KOMP)Vlcg>/Il18bp<tm1.1(KOMP)Vlcg> PMID:29295842
- Il1r1: Il1r1<em1(IMPC)Ccpcz>/Il1r1<em1(IMPC)Ccpcz>
- Il2: Il2<tm1Hor>/Il2<tm1Hor> PMID:8402910
- Il2ra: Il2ra<tm1Dw>/Il2ra<tm1Dw> PMID:7584142
- Il2rb: Il2rb<tm1Mak>/Il2rb<tm1Mak> PMID:7770771; Il2rb<tm1Mak>/Il2rb<tm1Mak> PMID:12196288
- Il2rg: Il2rg<tm1Sug>/Y PMID:8562967
- Il6st: Il6st<tm1Ern>/Il6st<tm1Ern> PMID:12219085
- Ing1: Ing1<tm1Avg>/Ing1<tm1Avg> PMID:16170338
- Inpp5d: Inpp5d<m1Btlr>/Inpp5d<m1Btlr>; Inpp5d<tm1Dmt>/Inpp5d<tm1Dmt> PMID:10197978; Inpp5d<el20>/Inpp5d<el20> PMID:21421839
- Ipo7 (importin 7): Ipo7<em1(IMPC)Mbp>/Ipo7<+>
- Iqcm: Iqcm<em1(IMPC)Tcp>/Iqcm<em1(IMPC)Tcp>
- Irag1: Irag1<em1(IMPC)Ccpcz>/Irag1<em1(IMPC)Ccpcz>
- Irf4: Irf4<tm1Mak>/Irf4<tm1Mak> PMID:8999800; Irf4<em1(IMPC)Mbp>/Irf4<em1(IMPC)Mbp>
- Irf8: Irf8<myls>/Irf8<myls> PMID:15781580
- Itch (itchy, E3 ubiquitin protein ligase): Itch<tm1b(EUCOMM)Hmgu>/Itch<tm1b(EUCOMM)Hmgu>
- Itga2b: Itga2b<tm1Tlr>/Itga2b<tm1Tlr> PMID:10942384
- Itgal: Itgal<tm1Hogg>/Itgal<tm1Hogg> PMID:10224287
- Itgb2: Itgb2<tm2Bay>/Itgb2<tm2Bay> PMID:9653089; Itgb2<tm1.1Arte>/Itgb2<tm1.1Arte> PMID:23823319
- Itgb3: Itgb3<tm1Hyn>/Itgb3<tm1Hyn> PMID:9916135
- Jak1: Jak1<M1Mhda>/Jak1<+> PMID:23791841
- Jak2: Jak2<tm1.2Ble>/Jak2<+> PMID:20541703; Jak2<tm1.1Jlvl>/Jak2<tm1.1Jlvl> PMID:20472827; Jak2<tm2.2Jlvl>/Jak2<+> PMID:23863895
- Jak3: Jak3<tm1Flv>/Jak3<tm1Flv> PMID:8887051; Jak3<tm1Ljb>/Jak3<tm1Ljb> PMID:10419884; Jak3<M1Pgrs>/Jak3<M1Pgrs> PMID:22363534
- Katnal2: Katnal2<em1(IMPC)Tcp>/Katnal2<em1(IMPC)Tcp>
- Kbtbd11: Kbtbd11<em1(IMPC)Wtsi>/Kbtbd11<em1(IMPC)Wtsi>
- Kcna10: Kcna10<em3(IMPC)Mbp>/Kcna10<+>
- Kcnh8: Kcnh8<em1(IMPC)Mbp>/Kcnh8<em1(IMPC)Mbp>
- Kcnn4: Kcnn4<tm1Rklr>/Kcnn4<tm1Rklr> PMID:19037656; Kcnn4<em1(IMPC)Ccpcz>/Kcnn4<em1(IMPC)Ccpcz>
- Kdm3a: Kdm3a<em1(IMPC)Mbp>/Kdm3a<em1(IMPC)Mbp>
- Kif16b (kinesin family member 16B): Kif16b<em1(IMPC)Ccpcz>/Kif16b<em1(IMPC)Ccpcz>
- Kit: Kit<tm3Ber>/Kit<tm3Ber> PMID:15067126; Kit<tm4.1Bsm>/Kit<+> PMID:22652566
- Klf1: Klf1<Nan>/Klf1<+>
- Klf13: Klf13<tm1Coll>/Klf13<tm1Coll> PMID:18285334
- Klhl1: Klhl1<em1(IMPC)Ccpcz>/Klhl1<em1(IMPC)Ccpcz>
- Klk8: Klk8<em1(IMPC)Ccpcz>/Klk8<em1(IMPC)Ccpcz>
- Klrg2: Klrg2<em1(IMPC)H>/Klrg2<em1(IMPC)H>
- Klrk1 (killer cell lectin-like receptor subfamily K, member 1): Klrk1<em1(IMPC)Mbp>/Klrk1<em1(IMPC)Mbp>
- Kmt2a: Kmt2a<tm1(AFF1)Ksy>/Kmt2a<+> PMID:16551973; Kmt2a<tm2(MLLT3)Thr>/Kmt2a<+> PMID:10393173; Kmt2a<tm1(MLL1/ERT)Divo>/? PMID:22516260
- Kras: Kras<tm4.1Bbd>/Kras<tm4.1Bbd> PMID:25359213; Kras<tm4.1Bbd>/Kras<+> PMID:25359213
- Krt1: Krt1<em1(IMPC)Ccpcz>/Krt1<em1(IMPC)Ccpcz>
- Krt34: Krt34<em1(IMPC)Ccpcz>/Krt34<em1(IMPC)Ccpcz>
- Krt8: Krt8<tm1Rgo>/Krt8<tm1Rgo> PMID:7528156
- Lag3: Lag3<tm1Doi>/Lag3<tm1Doi> PMID:15100286
- Larp1: Larp1<em1(IMPC)Mbp>/Larp1<+>
- Lat: Lat<tm1.1Mal>/Lat<tm1.1Mal> PMID:12065839; Lat<tm1.1Lov>/Lat<tm1.1Lov> PMID:12065840; Lat<tm2.1Mal>/Lat<tm2.1Mal> PMID:12970761
- Lat2: Lat2<tm3.1Wz>/Lat2<tm3.1Wz> PMID:22308309
- Lbr: Lbr<ic-J>/Lbr<+> PMID:27483354
- Lepr: Lepr<db-Pas>/Lepr<db-Pas> PMID:3882910
- Lgmn: Lgmn<tm1Cptr>/Lgmn<tm1Cptr> PMID:21292981
- Lhcgr: Lhcgr<tm1Hht>/Lhcgr<tm1Hht> PMID:15514086
- Lhx5: Lhx5<em1(IMPC)Ccpcz>/Lhx5<+>
- Lig1: Lig1<tm1Dwm>/Lig1<tm1Dwm> PMID:11896201; Lig1<tm3Dwm>/Lig1<tm3Dwm> PMID:12124343
- Lipa (lipase A, lysosomal acid type): Lipa<tm1Hodu>/Lipa<tm1Hodu> PMID:11290820
- Lmod3: Lmod3<em1(IMPC)Mbp>/Lmod3<em1(IMPC)Mbp>; Lmod3<em1(IMPC)Mbp>/Lmod3<+>
- Loricrin: Loricrin<tm1.1(KOMP)Vlcg>/Loricrin<+>
- Lrrc17: Lrrc17<em1(IMPC)Ccpcz>/Lrrc17<em1(IMPC)Ccpcz>
- Lrrtm2: Lrrtm2<em1(IMPC)Mbp>/Lrrtm2<em1(IMPC)Mbp>
- Lta: Lta/Tnf<tm1Jods>/Lta/Tnf<tm1Jods> PMID:9368616; Lta<tm1.1Sned>/Lta<tm1.1Sned> PMID:16705172
- Ltbp4: Ltbp4<Gt(U3Cre)1Vmel>/Ltbp4<Gt(U3Cre)1Vmel> PMID:12208849; Ltbp4<em1(IMPC)Tcp>/Ltbp4<em1(IMPC)Tcp>
- Ltbr: Ltbr<tm1Kpf>/Ltbr<tm1Kpf> PMID:9697836
- Luc7l: Luc7l<em1(IMPC)Mbp>/Luc7l<em1(IMPC)Mbp>
- Ly6a (lymphocyte antigen 6 family member A): Ly6a<tm2(RUNX1)Grau>/Ly6a<+> PMID:15477599
- Lyn: Lyn<tm1Sor>/Lyn<tm1Sor> PMID:9252121; Lyn<tm1Tya>/Lyn<tm1Tya> PMID:7584145; Lyn<tm1Ard>/Lyn<tm1Ard> PMID:11672542; 2 more
- Lyz2: Lyz2<tm1(cre)Ifo>/Lyz2<+> PMID:21364283
- Lztr1: Lztr1<em2Tumg>/Lztr1<+> PMID:39352760
- Macroh2a2: Macroh2a2<em1(IMPC)Hmgu>/Macroh2a2<em1(IMPC)Hmgu>
- Maf: Maf<em1(IMPC)Mbp>/Maf<+>
- Man2a1: Man2a1<tm1Jxm>/Man2a1<tm1Jxm> PMID:9230311
- Mapkapk3: Mapkapk3<em1(IMPC)Ccpcz>/Mapkapk3<em1(IMPC)Ccpcz>
- Marchf3: Marchf3<tm1b(EUCOMM)Hmgu>/Marchf3<tm1b(EUCOMM)Hmgu>
- Mark2: Mark2<tm1Hpw>/Mark2<tm1Hpw> PMID:11287624
- Mark4: Mark4<em1(IMPC)Mbp>/Mark4<em1(IMPC)Mbp>
- Mavs: Mavs<tm1Aki>/Mavs<tm1Aki> PMID:20140199
- Mbd2: Mbd2<tm1Bh>/Mbd2<tm1Bh> PMID:34420035
- Mboat2: Mboat2<em1(IMPC)Mbp>/Mboat2<em1(IMPC)Mbp>
- Mcm2 (minichromosome maintenance complex component 2): Mcm2<tm1(cre/ERT2)Scpr>/Mcm2<tm1(cre/ERT2)Scpr> PMID:17717065
- Mcm4: Mcm4<Sdla>/Mcm4<+> PMID:23133403
- Mcts1: Mcts1<em1(IMPC)Mbp>/Y
- Mdm2: Mdm2<tm2.1Snj>/Mdm2<tm2.1Snj> PMID:22624716
- Mefv: Mefv<tm5.1(MEFV)Chae>/Mefv<tm5.1(MEFV)Chae> PMID:21600797
- Mertk: Mertk<tm1Grl>/Mertk<tm1Grl> PMID:10227296

Identifier: MP:0000691
Synonyms: increased spleen size; megosplenia; splenomegalia; splenomegaly
Parent terms: is a abnormal spleen size; is a visceromegaly
Child terms with annotated genes: spleen hyperplasia (86); increased spleen weight (255); hepatosplenomegaly (4)
